Set: Peritonsillar Abscess
Species: Homo sapiens
Database: Harmonizome dataset DisGeNET Gene-Disease Associations
Link: https://www.disgenet.org/browser/0/1/0/C0031157
Set type: disease
Association: gene-disease associations curated from genetic association studies
Measurement: genetic association by data aggregation from genome-wide association and other genetic association studies

Genes (10):
GOLGA4, CXCL6, S100A8, NT5E, TUBGCP2, FOLH1, AICDA, CXCL8, CXCL1, CXCL5
